coenzyme A biosynthetic process
Xenopus tropicalis, Gene Ontology annotations

The chemical reactions and pathways resulting in the formation of coenzyme A, 3'-phosphoadenosine-(5')diphospho(4')pantatheine, an acyl carrier in many acylation and acyl-transfer reactions in which the intermediate is a thiol ester.

Identifier: GO:0015937
Synonyms: CoA biosynthesis; coenzyme A anabolism; coenzyme A biosynthesis; coenzyme A formation; coenzyme A synthesis
Parent terms: is a coenzyme A metabolic process; is a sulfur compound biosynthetic process; is a purine-containing compound biosynthetic process; is a nucleoside phosphate biosynthetic process
Aspect: biological process
Evidence codes: IBA biological aspect of ancestor; IEA electronic annotation

Genes annotated directly (1):
- ppcdc (phosphopantothenoylcysteine decarboxylase): involved in, IBA

Genes annotated directly: acts upstream of or within, IEA | involved in, IBA (7):
coasy pank2 pank4 ppcs dcakd pank3 pank1
